BCL6 27268052 Chip-Seq Bcells Human
Homo sapiens, Enrichr library ChEA 2022

Study: PMID:27268052
Set type: target genes near binding peaks of a transcription factor in ChIP experiments
Resource: https://maayanlab.cloud/chea3/

Genes (1563):
CD70 TLE2 UBR2 RBCK1 RBM44 ZMYND12 CLVS1 RNF168 SUMF1 GMNN ZNF225 WNT9B CDH5 GOLGA6D AKR7A3 L2HGDH FAM181B GRK6 ACTB IKBKB AZGP1 MRPS24 SLC6A18 MYD88 PMP2
CHRAC1 THAP4 SLC25A37 TP73 STK36 ATP6V1D SETX KRTAP2-2 ENTPD6 ATL3 DNASE1L1 EN2 ALOXE3 MUC6 HES7 FEM1B ZNF197 C1QTNF4 ENO2 SYNGR1 SLC11A1 ZNF7 BTN2A2 TRUB2 SH3KBP1
HOXA5 DYRK1B PPP1CB SPATS1 B3GNT3 RGPD6 CCL27 TFEB TSNARE1 SLC25A43 SNAPC4 IFNA2 MRPL43 CSE1L DRD4 MAP2K3 SLC1A4 SLC4A7 ARL17A PPDPF CRH ZNF627 TMCO1 MSLN MAPK14
USP36 SPDYE3 GTPBP2 OGDH RAB24 GUCA2B HERPUD2 CHD7 SUV39H1 WDR81 KLK9 ANKLE1 WAS MMP9 CAMK1 NPC1L1 MRPS10 PKNOX1 HIP1R AMN AIFM2 SLIT1 ZKSCAN4 LRRC41 MAMLD1
STK25 TRH NOP2 FAM107B C1QBP MIPOL1 SPEM1 CD300LF KCNJ14 POLR3C NFIB MAFA YJEFN3 WDR6 ECHS1 CRKL PRTN3 RNASE10 SERPINB9 DMRTB1 ATAD2B MYOD1 SLC9A3 ATP8B2 SHKBP1
TXNDC15 MIB2 GH1 MS4A10 SPRR2F INPP5K GJA10 EPS15L1 BLK FBXW9 CALM3 TBC1D9B OR6C68 HSPA4 APOBEC3B ID1 STAMBP CTXN1 AGRN ERCC3 NONO CEACAM18 NQO2 ESR2 MAP3K2
AEN TNIP2 NBR1 FOXRED2 FBXO44 LCT TM7SF2 CSDC2 LHX3 AQP10 FLII MFHAS1 GP1BA CMTM7 ICAM5 PTP4A3 SPATA2 KCNH4 HOXA7 IL11RA PDCD6 ALS2CL YBX2 MRFAP1 MKNK2
TMEM176A SLC5A7 LCE1A BMP1 PRSS21 MMP25 WDR4 TREX2 ZKSCAN1 ABCB9 GPR20 WDR18 COPZ1 LRRC14B SOX12 CD74 BHLHE23 GIMAP1 OR6C65 GATA5 C1QTNF2 DPYSL4 DDX27 CD9 BTNL3
CYB5D1 TTYH2 NR0B2 PLEKHG6 SLC11A2 TBCCD1 FZD2 CEBPE LYPLA1 TARM1 CCL16 GSTM1 SERPINA5 ARFGAP2 ZNF700 KCNQ2 FGFRL1 AQP12B MUSK DIP2C CD4 RPL39L PRR7 NKAIN4 CYTH2
GIGYF1 STX1A STUB1 PRMT8 F12 ZNF425 ERN2 BAZ1A UBE2A HIGD1A PSCA CAPS TNFAIP8 VPS37D GLI2 BTN3A3 OTUD5 MRAS ASGR1 NFX1 RAB11FIP1 ALDH3B1 ZNF280A TFCP2 GTSE1
KRT6C RGN LETM2 ABCB1 CDK20 EDF1 ADAP1 FEV NAIF1 RAB8B OR2V2 DOT1L SRC NKAIN1 RTN2 TMEM11 SNX32 KRT35 PCBD2 WFDC1 RCOR1 LTBP1 TLR9 MOCS3 GCC1
MAPRE3 LRRC55 IGF1 COPS8 NEK4 TLR2 IRF4 LCN1 PIP4K2B CFHR2 TRAF1 TAF2 SLC17A8 TMEM205 TSPAN14 RENBP GPR84 ZCWPW1 VAV2 TBC1D10C MORN3 PPP1R3E AIRE CSRNP1 PBRM1
AGBL3 SYNGR3 OPN1LW EXOC6 GZF1 PIK3CD AANAT ZNF628 PCDHGC5 OR8G1 PRIM2 PSG4 DSPP B4GALNT3 STAR PFKL DICER1 SPC24 CLEC11A ODF2 FDFT1 KCNH2 XRCC3 SLC67A1 SLC6A19
TRIM54 SLC25A2 RIN2 EIF2S1 SAP30L CYGB PILRB LRRC37B CMTM2 MORN4 PSMG4 TRMT112 CBLL1 FRMPD2 POLE3 ENG ACTG2 PRB2 ITGAL TESK1 WDR20 MYH14 COL15A1 POTED EIF3D
CLK1 PNKP TMEM179 THTPA SMARCC1 ZNF354A TIGD3 CYP4F11 ANKDD1A CDHR2 GET4 RAB8A PNPLA2 CLN8 PRDX2 CSF1 HERC4 ISCA2 PKP3 SYNPO DGKZ TEX15 SEC63 GNG7 CYP2W1
NEURL1B HACL2 ELOVL5 NEURL4 KRT222 HBM ZNF157 TMED7-TICAM2 ARHGAP4 CIMAP1A MLX ACTR2 GIMAP2 MLH3 RTN1 ARHGEF3 CHRNA2 KRTAP10-4 NUP153 CPT1C CHST3 EIF4A3 CUL1 CD300A CLCF1
NFS1 KCNC3 SPRR2A PKD1 STOML2 PLEC NRBF2 ZNF768 OASL OR52K2 TPX2 POP7 TRAPPC3 GNLY MX1 KCNJ13 ASPHD1 CAPN1 NCOA7 RUFY1 SLC45A4 ARHGAP8 LYPD5 COL13A1 BAZ2B
HTR3B APOBEC3C CT45A3 TSC22D4 ASPRV1 ATXN3 SIRT5 GPR3 TNRC6C CPXM1 SIGMAR1 TAGAP CAPG TMPRSS2 UNKL KRT86 ITFG2 GRHPR VDR TNFRSF17 SEPHS2 ANK1 C1QL4 TSPAN4 ZMYND15
KREMEN2 CSTF2 WBP2 RGP1 TNS3 GIMAP5 HSD3B7 FGFBP3 AQP12A TSGA13 EFEMP2 DNLZ GNPTG CEP250 PRAF2 SLC25A41 CTHRC1 PPIAL4D DHX58 RNF32 PSMB7 TNFRSF19 GPR146 RNF19A GALR3
BCL6 GAPT ERI2 GMPR ZNF638 ANO9 LILRA1 ST3GAL3 ETHE1 PYROXD2 RIMS4 IGFL1 PDCD2L PODNL1 TPM2 PXK NFKB2 LRSAM1 SPIB RGS14 NHSL3 GSC2 GFRA4 GNB1 LYZL2
MAPK8IP1 NCAPH IGFL2 KDM5A TIMM13 HES4 ACAP1 MECP2 NTNG2 SCP2 ARHGEF18 LCN2 HABP4 P2RY11 LYPLA2 KRT1 RGL3 PLEKHH3 HOXA4 PILRA ACOX3 LCN10 SEMA5B ANGPTL7 EIF3L
TGM6 ZFAND2B PCGF1 LITAF TBX5 DSCAM PCDHGB5 NDRG3 YTHDF1 ZNF746 SLC39A5 DAND5 TIGD5 CEND1 GAPDH PLXND1 RTN4IP1 SLC5A4 PTK6 CATSPER1 PM20D1 PHYHD1 MAP1S AHCTF1 MAP3K6
CNBP RHOT2 GRB2 AFM PIGS DYRK2 RRAD NDUFV3 KRT36 ITGA5 CERCAM PLAGL2 JAGN1 NT5C1A DCTN4 DUSP22 MXD4 ZNF764 ZXDC EXOSC2 DIAPH1 CXCL6 TUSC2 POLR2L CALHM2
OAZ1 SLC22A11 VAMP2 TPCN2 PCYOX1L ST6GALNAC1 HRH3 VDAC3 GIMAP4 RHOG KCNK15 TUBA4B TMEM141 QRSL1 COL5A1 RBX1 RPS7 GSTM5 LIPA GFOD1 TOMM6 HPCAL1 AUH PBXIP1 PPP3CC
GPR19 DNAJC7 THRAP3 PCYT1A EXOC5 BARX1 TBC1D16 SLC6A3 LNPEP EVI5L CCDC12 KRT33A HAVCR2 CA1 MYO9B PPM1N DNAJB8 SLC24A1 PAEP PRSS16 SPATC1 NPC2 DNASE1L2 CBX7 TOB2
CNOT12 TBC1D3B GSS FLT1 ITIH1 ZFP92 CD40 KCNS2 ZNF527 WFIKKN1 PRPF8 OLFML1 CLPS RPS26 CMBL DNMT1 GRM4 STARD3NL ARL2BP TMEM163 KRTAP5-1 LTBP4 SACK1F LAIR2 DHX30
PXN TLX1 CALHM1 HOXA10 ZNF703 SEMG2 PPP2R5B PI16 PDIK1L OR10J1 WEE1 RTN3 FCGR1A HTR7 KRTAP4-12 ZNF517 SLC25A22 GZMM CREBL2 SNRPE CKMT2 TMCO2 IL4R KCNA3 SLC17A7
KRTAP19-1 RAB26 TBC1D14 GPR62 ATRIP ENPP7 GAA CIRSR OR10Z1 B3GNT4 CCDC70 ZNF318 KRTAP10-11 MPL FUT2 HESX1 PSMD13 ZNF205 RNF157 ASPG MXD3 MRPL11 SLC25A11 TRIM4 HOXA3
LILRB2 TSR2 YWHAE ZNF653 ARMC6 SLC4A2 USP49 MN1 HSF2BP ZNF623 CCDC78 PTPRT ABCA7 PDLIM4 SSX3 BSPRY ASAP3 SLC26A6 LCE2C DNASE1L3 C3 SYCE2 ANKRD6 FARP1 OR5A2
PCDHGA1 GATA1 PTPDC1 BACH2 ANO8 SAMM50 PLCD4 ADORA2B CEP192 UBQLN4 RNASEH2B OR4L1 RFESD IGLON5 KLK12 POFUT1 UNG PPP1CA SDC4 HPGD CSTB ABCB8 GFI1B DNMT3L CD27
ASB16 LAT2 ZNF654 HSFX2 ZNF786 TRIOBP HCK CREG2 ZNF320 MCF2L DUSP1 HTR2B TOM1L1 S100A10 MRPS18A ARSJ IGFBP1 NPAS1 NEIL2 SCAMP3 HYAL2 MLF1 APTX IL13RA1 IFNA13
RAX2 GAL TBC1D13 DPF2 POLA2 SEMA3G TRAF3 SLC39A4 NKX6-3 PTGIR SCGB1D4 AGBL4 ZNF706 JPH3 AP2A1 MAP2K5 EPCAM KRT81 SYNGR2 NLRX1 ACO2 FZR1 RNF113B ZNF224 TAAR8
ST3GAL2 BACE2 POLD2 GPCPD1 MYLK2 CARHSP1 PPP1R16A GTF3A GPR162 TOX2 RDH13 SPTLC1 SNRPD1 BID SIT1 UQCRC1 LCAT SPI1 PRPF38A DOLPP1 GUCY2C ITGAE EXOSC4 NAE1 SRRM4
ELFN2 IQUB TNIK TCP11 KRT31 ZNF480 FERMT3 TAF8 DDB1 HOXC9 RRP7A GALK1 ZNF534 SEMA3F HINT2 PDXK GTF2H3 LDB1 XK FRG2 EEF2K PATE3 ZNF780B ZNF665 MYH7
ZNF609 OR1L4 SEMA3B SLC31A2 MMGT1 ESR1 DENND1C TYSND1 PIAS1 LRRC46 AGXT BCL2L13 ORMDL3 ZNF800 BCL3 DGAT1 SERINC2 RPP14 ARAP3 IL12RB1 GPBP1 ADPGK PGM2 JUND NUMBL
COPG2 B3GNT7 CARD9 ZSCAN23 KRT6A ADARB1 POLM RBM14 CSF1R LMNA MLLT10 LILRB3 HM13 OR52I1 SERINC5 PACS1 HAPLN4 FBN3 WDR91 SH3GLB2 TTL LINGO4 JRK AMZ1 S100P
TNNI3 CLPTM1L VCP SNRNP25 NAA15 MATK ST3GAL1 FUBP3 FANCE LAMA5 RPF2 GATAD2A BCKDK PNCK SCPEP1 MTAP CD300LD KCNN3 MBTPS1 NAP1L4 KRTAP5-3 EIF1B TRAK1 MUC4 ST6GALNAC4
DCD HSBP1 ADO GRIN3B SERPINA12 CHIT1 KRT32 CXXC5 UAP1L1 POLR1A SYT12 SRGAP1 MAP7D1 SPRR1B ARID3C GUCA1A CCL4L1 DCST2 PCBP4 TK2 SCRN1 SNX29 ITPRIPL1 TLCD2 EIF2S3
KRT2 BIN1 MUL1 YPEL3 IFI30 DLGAP5 SLC6A6 CDK5R2 GDF11 WDR86 PAQR7 CIB4 LFNG SLC4A5 PGLYRP4 MAP3K13 PDE4C GPR21 HIPK4 ABHD3 CLEC4F ANKRD46 EML1 NTSR2 AGPAT3
GFM1 IAH1 MAPK13 SFMBT1 IRX4 PPARA PHF6 SBNO1 CDC37 PDPN RAP1GAP ZNF483 SF3A2 TMEM109 P4HTM TOP2A CD82 AKT2 NKPD1 CCL19 FADD NDUFA11 EFNA3 SRMS HCRTR1
IDH3G LUC7L STK38 RDH11 DUSP14 ADH6 IFNAR1 P2RX1 CDC42BPG MEN1 PLVAP VHL ZNF707 TUT1 FOSL2 ECD LENEP EXOC3 RTP4 MYBPC3 NCKAP1L SEC31B INO80E TSPAN9 ZFAND3
NPTXR DEK HSDL2 LRFN4 CREB3L1 ABCG1 VIL1 VPS28 ZFPM1 HSD17B1 ST6GALNAC6 DND1 SDHA CNN2 ZSCAN10 HDAC5 HORMAD2 SRF GPR151 UBE2Q2 ART4 IFRD2 UBB TRIM8 TMEM186
SOCS1 MYL12A CTSW EIF2B1 AGFG1 RRAGD TMEM156 DYNLT1 PHF11 PISD SMOC1 MEGF11 HOXA9 SSC5D UGCG ZNF613 PRSS53 ATG9B NAA40 HHEX RAB40A PROZ MXI1 DPM2 ESPL1
OTOP3 PLXNA3 CHCHD5 CTNNAL1 CD1E ITSN1 UQCRHL LCE1B SLC34A2 KRT17 TMEM41A PUM1 DNAH17 ZNF683 SNAP23 SLC22A9 PGLYRP1 IQSEC1 ATP6V0A2 LPIN1 SPDYC ITGB4 MERTK ZAN ABLIM1
SRL TMEM176B SLC38A8 CCDC120 CACNA1I TNK1 CCNF TUBGCP4 DPEP3 DTNBP1 RAB33A CALU SHC2 TNIP1 SHH OSBPL2 HTT KRT10 MEX3A UBE2E3 SPRR2B UNK VGLL4 DBNDD2 SLFN12
TBC1D24 TPPP OPLAH DERL1 SLC22A12 ELFN1 S100A8 TDRD9 SLC35C1 TAF15 UBXN2A NEB APBA3 FAM167A SLC39A3 RBM18 CYP2U1 CAMK1G ARHGAP27 IQCB1 MAGEB16 CYP27A1 NOTCH1 IRF1 MYH11
POU2AF1 APLN SLC35B2 NPTN HOXC5 OPTC FGD1 FAM161B STK11 ZNF281 GDPD1 UBLCP1 MED25 ADRA1B OR6Y1 ZNF74 CYP20A1 HDHD3 PCOLCE2 PFKM GPAA1 KRT77 B4GALNT4 RNASEH2A TAF7L
ZNF385A RPL7L1 THAP7 DUSP28 RIT1 CATSPER4 AWAT2 OR8G5 CPNE9 CDCA8 NKIRAS1 LRP2BP ZC3H4 PHF19 MARK1 ZNF251 MLN PGAP2 EDC4 LEP BRD10 BAIAP2L1 SUPV3L1 C1GALT1C1 PRSS27
IGSF22 CPO LEKR1 GABRR2 SCAMP2 RPS20 CCNE2 KPNA6 GAB4 TMUB2 SERPINB1 CA5A SFTPB SYNRG NOL8 ADNP FASTK PPP1R12C SERPINA4 OR4D9 SP2 KLF10 ZBTB33 CCM2 ZPBP
SP140L LPCAT1 SLC38A3 ECHDC3 CD151 IFT88 AGFG2 FGD5 ETV6 ATOH7 AQP7 IL1B TBC1D10B BEST4 SERPINA1 UBXN1 RIPK4 ZDHHC19 FOXH1 EIF4A1 TNP2 TGM2 ADAMTS13 ISG20 SAR1A
MTA2 PRPSAP2 APC FDXR BEND6 S1PR5 LGALS1 CBS FOXF1 QRICH1 PLRG1 GTSF1 PLEKHG5 LIMS3 LYNX1 CHST13 TCTN1 PTPRN FUT6 LALBA CCDC150 SHC1 MRI1 FLYWCH1 GLIPR2
IRAK1BP1 GRPEL2 GNA15 AP1S1 ITPR2 GPR35 TTC9C JUNB NRN1L TGFB3 UNC119 UQCR11 BANP ZNF284 PDE6A SHROOM3 BRD4 APOL6 RALGDS EEPD1 MAGOHB ZNF449 RBM20 SPTBN1 SLC16A10
CUL9 KAZALD1 GJC2 PRMT7 FOXO4 HES2 CBX5 PSMC4 OR1J4 LGALS2 MKRN2 MICALL1 SFT2D1 PLEKHB1 ZNF546 COL20A1 SFMBT2 RUVBL2 OSCAR CGREF1 CDC42EP1 LRRC3 TOP1MT TBK1 CDHR3
SCOC OR2Y1 SLC30A3 RBM4 TNPO1 OPN4 HDAC6 IRAK2 KHDRBS1 OGT LANCL3 SET PRDM12 ZNF619 MBOAT7 PBX3 UCN2 HBEGF LCN9 FAM53A F7 OR6C70 PSG2 PRDM1 IL32
ETV4 PGAM2 SULT6B1 LAIR1 PLAA KLHL22 PRX TFPI2 RTL1 TRIM43B RBM17 OXCT2 PSKH1 RNF182 CXCL16 LAMP1 POLD1 GNB2 NCAPD2 COX19 SNX10 SHARPIN JOSD2 KRI1 SH2D6
CTF1 GSC PURB DPP3 SLC25A33 FAM32A SLC34A1 CCNG1 FGF17 SGSM2 FUZ SNRPB PPP2R5D HOXB8 FAM156B C1QTNF3 KRT39 TNNI2 DCP1A OSGEP ZNF277 FBXO45 SMARCE1 OOEP CBR3
REXO1 GADD45GIP1 GUK1 MT1X CPSF4L PTPRJ AKAP8L GPKOW POLN FIP1L1 HNF4A FBRS GLYCTK SERPINB6 CBFB PRM1 ZNF718 TECPR1 PMM2 UNC13D PAX5 FMNL3 FUT3 SMCP RSPRY1
ZNF227 BPI KIF26A CAPNS2 ATP2C1 SSBP4 DPH5 UIMC1 PGS1 PNMA2 ADRB3 ALAS1 NBPF15 PTGS1 CSNK1G1 ZNF468 HSPA12B SASH3 TMEM219 MYOF RAB14 CNP IRF7 WDR26 MMRN2
CA7 KRT79 DBNL ABHD11 KCNK16 PPA1 TMEM114 JAKMIP2 FBXO6 FOXN4 TM2D2 GPHA2 PLD4 TCAP MED16 CDR2L UFSP1 ELN THAP1 RNF220 QTRT1 TSLIG1 EGFL7 PSRC1 SFXN3
ZCCHC3 DUSP11 TRAPPC9 ARF1 CEACAM6 HOXA6 NSUN5 PPP1R3G ABHD14A PTH1R KCNK9 CYP2A6 SCML4 PCDHGA8 VTI1B KIF7 IMPA2 SEMA6B TEX13B NT5M ADCK5 SLC43A3 TMED1 ADH4 INMT
SLPI RTN4R MAK LTC4S RRP8 KCND1 PPIL1 WDTC1 PTPN12 RRBP1 DAGLB SFRP2 GOLGA6B DENND3 GALNT6 IFITM1 PLSCR3 MYL4 DCTN3 EHBP1L1 ACCSL MYCBP GNAI2 SLC5A1 UVRAG
CALM2 SH3BP1 GSTO1 LYZL6 TLR7 EEF1A1 NKD2 SNX3 MUC5B TLR8 MYH6 RHCE ATL2 RASSF2 SLC5A5 CFD RPL15 CCKBR NUCB1 DDX56 PARP3 BHLHE40 TOMM7 ZP2 VPS13B
SIRT4 DAP HOXA13 SCARF2 INPP5D RECQL5 LGALS14 PIGO SLC2A4 TAS1R1 CASP3 STARD3 RIMBP3C
